# RNA polymerase II transcription regulator complex

Organism: Danio rerio
Source: Gene Ontology annotations
Aspect: cellular component
Evidence codes: IBA biological aspect of ancestor; IDA direct assay; TAS traceable author statement

A transcription factor complex that acts at a regulatory region of a gene transcribed by RNA polymerase II.

Genes annotated directly (2):
- mef2ca (myocyte enhancer factor 2ca): part of, IDA PMID:28586646; TAS PMID:28586646
- trip6 (thyroid hormone receptor interactor 6): part of, IDA PMID:28586646; TAS PMID:28586646

Genes annotated directly: part of, IBA (39):
raraa, ascl1b, pou6f2, pou4f3, rarab, pou3f2b, pou3f1, pou2f3, e2f8, thraa, e2f5, rxraa, rxrga, ascl1a, e2f3, pou3f3b, max, e2f7, pou6f1, rxrba, nr1h3, pparaa, nr5a2, pou2f2b, myod1,
myf6, stat3, rargb, thrb, rxrgb, e2f4, rxrab, rarga, pou3f3a, nr1h5, rxrbb, pparda, stat4, pou5f3

Further genes annotated to more specific terms (53):
atf4a, bcl9l, bmal1b, cbfb, ccnh, clocka, creb1b, crema, crsp7, e2f1, ercc3, gtf2e1, gtf2f2a, gtf2h3, gtf2h5, hif1al, med14, med15, med17, med18, med20, med31, med4, med6, med8,
med9, myca, mycb, nfya, nfyal, nfyba, pygo2, smad1, smad10a, smad2, smad4a, smad5, smad6a, smad9, stat1b, stat2, taf1, taf2, taf3, taf4, taf4b, taf4l, taf6l, taf8, taf9,
tbp, tcf7l1a, tcf7l1b

Identifier: GO:0090575
Parent terms: is a transcription regulator complex; is a nuclear protein-containing complex
Child terms with annotated genes: transcription factor TFIIH core complex (2); transcription factor TFIID complex (10); transcription factor TFIIE complex (1); transcription factor TFIIF complex (1); transcription factor TFIIH holo complex (4); core-binding factor complex (1); CCAAT-binding factor complex (3); Rb-E2F complex (1); ISGF3 complex (2); core mediator complex (11); transcription factor TFIIK complex (1); heteromeric SMAD protein complex (7); Myc-Max complex (2); CLOCK-BMAL transcription complex (2); ATF4-CREB1 transcription factor complex (3); ATF1-ATF4 transcription factor complex (1); beta-catenin-TCF complex (5)
